# Lamins (LAM)

Organism: Drosophila melanogaster
Source: FlyBase gene groups

Members (2):
- Lam (Lamin)
- LamC (Lamin C)

Identifier: FBgg0000198
